# PMC4172779-13048 2014 87 MOESM1 ESM.pdf-71-ZNF609 ZNF609

Organism: Homo sapiens
Source: Enrichr library Rummagene transcription factors
Set type: gene sets mined from supplementary tables of open-access papers
Resource: https://rummagene.com/

Genes (42):
- ARHGEF9 (Cdc42 guanine nucleotide exchange factor 9)
- ATG2A (autophagy related 2A)
- ATG4B (autophagy related 4B cysteine peptidase)
- ATP11B (ATPase phospholipid transporting 11B (putative))
- AVL9 (AVL9 cell migration associated)
- CDK19 (cyclin dependent kinase 19)
- CEP68 (centrosomal protein 68)
- CMTR1 (cap methyltransferase 1)
- CYFIP1 (cytoplasmic FMR1 interacting protein 1)
- DDN (dendrin)
- DIP2A (DIP2 acetate--CoA ligase A)
- DTX4 (deltex E3 ubiquitin ligase 4)
- EMC1 (ER membrane protein complex subunit 1)
- ERC1 (ELKS/RAB6-interacting/CAST family member 1)
- ERP44 (endoplasmic reticulum protein 44)
- FAM120A (family with sequence similarity 120 member A)
- FCHO1 (FCH and mu domain containing endocytic adaptor 1)
- FRMD4B (FERM domain containing 4B)
- GPATCH8 (G-patch domain containing 8)
- GPD1L (glycerol-3-phosphate dehydrogenase 1 like)
- KANK1 (KN motif and ankyrin repeat domains 1)
- MDN1 (midasin AAA ATPase 1)
- METAP1 (methionyl aminopeptidase 1)
- MYCBP2 (MYC binding protein 2)
- NCDN (neurochondrin)
- PLEKHM2 (pleckstrin homology and RUN domain containing M2)
- PPRC1 (PPARG related coactivator 1)
- PRRC2C (proline rich coiled-coil 2C)
- PSME4 (proteasome activator subunit 4)
- RRP1B (ribosomal RNA processing 1B)
- RRS1 (regulator of ribosome synthesis 1)
- RTF1 (RTF1 homolog, Paf1/RNA polymerase II complex component)
- SETD1B (SET domain containing 1B, histone lysine methyltransferase)
- SNX13 (sorting nexin 13)
- SYT11 (synaptotagmin 11)
- TBC1D9B (TBC1 domain family member 9B)
- UBXN4 (UBX domain protein 4)
- WAPL (WAPL cohesin release factor)
- XPO6 (exportin 6)
- ZC3H13 (zinc finger CCCH-type containing 13)
- ZC3H3 (zinc finger CCCH-type containing 3)
- ZCCHC14 (zinc finger CCHC-type containing 14)

Study: PMC4172779
